NFIC_HepG2_hg19_2 (part 1 of 2)
Homo sapiens, Harmonizome dataset ENCODE Transcription Factor Binding Site Profiles

Set type: transcription factor binding site profile
Association: gene-transcription factor binding site profile associations by binding of transcription factor near transcription start site of gene in cell line
Measurement: transcription factor DNA-binding by ChIP-seq

Genes (5176):
A1BG, A1BG-AS1, A1CF, A2M, AAA1, AAAS, AAGAB, AAK1, AAMP, AAR2, AARS1, AARS2, AARSD1, AASDH, ABAT, ABCA1, ABCA15P, ABCA17P, ABCA3, ABCB6, ABCB8, ABCC10, ABCC2, ABCD3, ABCF2,
ABCF3, ABCG5, ABCG8, ABHD12, ABHD13, ABHD17B, ABHD8, ABI2, ABLIM1, ABT1, ACACA, ACAD9, ACADM, ACADVL, ACAT1, ACAT2, ACBD3, ACBD5, ACD, ACE2, ACIN1, ACLY, ACO2, ACOT13, ACOT2,
ACOT8, ACOX1, ACOX2, ACOX3, ACP2, ACSL3, ACSL5, ACSS2, ACSS3, ACTMAP, ACTN4, ACTR1A, ACTR1B, ACTR2, ACTR3, ACTR3C, ACY1, ACYP2, ADAM17, ADAM8, ADAR, ADAT1, ADAT2, ADAT3, ADCY10,
ADD3, ADGRF3, ADGRG6, ADH4, ADH5, ADH6, ADI1, ADIPOR2, ADISSP, ADM, ADPRM, ADPRS, ADRM1, ADSS2, AEBP2, AFF1, AFF4, AFG1L, AFM, AFMID, AFP, AFTPH, AGA, AGBL3, AGBL5,
AGFG2, AGMAT, AGPAT1, AGPS, AGT, AHCTF1, AHCY, AHI1, AHI1-DT, AHNAK, AHSA1, AHSA2P, AHSG, AIDA, AIFM2, AIG1, AIMP1, AIMP2, AIP, AIRIM, AJM1, AJUBA, AK2, AKAP1, AKAP10,
AKAP11, AKAP8L, AKIRIN2, AKR1A1, AKR1B10, AKR1C3, AKR1C4, AKT1S1, AKTIP, ALAD, ALB, ALCAM, ALDH16A1, ALDH3A2, ALDH4A1, ALDH6A1, ALDH7A1, ALG1, ALG10, ALG10B, ALG11, ALG3, ALG5, ALKBH1, ALKBH2,
ALKBH3, ALKBH5, ALKBH7, ALLC, ALOXE3, ALS2, AMACR, AMBP, AMD1, AMDHD1, AMDHD2, AMN1, AMPD2, AMT, AMZ2, AMZ2P1, ANAPC1, ANAPC13, ANAPC15, ANAPC16, ANAPC2, ANAPC5, ANG, ANGEL2, ANGPTL1,
ANGPTL8, ANKAR, ANKHD1, ANKHD1-EIF4EBP3, ANKIB1, ANKMY2, ANKRA2, ANKRD1, ANKRD11, ANKRD12, ANKRD13A, ANKRD13B, ANKRD13D, ANKRD17, ANKRD24, ANKRD37, ANKRD39, ANKRD40, ANKRD42, ANKS1A, ANKS4B, ANKZF1, ANLN, ANO6, ANO8,
ANXA4, ANXA9, AOC4P, AOPEP, AP1AR, AP1G1, AP1G2, AP1M1, AP2A1, AP2M1, AP2S1, AP3S1, AP3S2, AP4M1, AP4S1, AP5M1, AP5S1, AP5Z1, APBA3, APEX1, APH1A, API5, APLF, APOA1, APOA2,
APOA5, APOB, APOC1, APOC1P1, APOC2, APOC3, APOE, APOF, APOH, APOL1, APOL6, APOLD1, APOM, APPBP2, APPL2, AQR, ARB2A, ARB2BP, ARF4, ARF6, ARFGAP2, ARFGEF2, ARFIP2, ARFRP1, ARG1,
ARHGAP1, ARHGAP18, ARHGAP19, ARHGAP19-SLIT1, ARHGAP5, ARHGAP5-AS1, ARHGEF16, ARID1A, ARID2, ARID3A, ARID3B, ARID4A, ARID4B, ARIH1, ARL1, ARL14EP, ARL4A, ARL5A, ARL6IP1, ARL6IP6, ARL8B, ARMC1, ARMH3, ARNT, ARPC1B,
ARPC4, ARPC4-TTLL3, ARRDC1-AS1, ARRDC3, ARRDC4, ARSB, ARSF, ARSK, ARV1, ASAH1, ASB13, ASB16-AS1, ASB3, ASB8, ASCC1, ASF1A, ASF1B, ASGR1, ASGR2, ASH1L, ASH2L, ASNSD1, ASPA, ASPH, ASPM,
ASPSCR1, ASXL1, ASXL2, ATAD2, ATAD3A, ATAD5, ATF1, ATF2, ATF4, ATF5, ATF6, ATF6B, ATF7, ATF7IP2, ATG101, ATG12, ATG14, ATG16L1, ATG16L2, ATG3, ATG4B, ATG4C, ATG5, ATG9A, ATIC,
ATP1B1, ATP2B4, ATP5F1B, ATP5MC1, ATP5MC2, ATP5MC3, ATP5MF, ATP5MF-PTCD1, ATP5MGL, ATP5PB, ATP5PD, ATP6V0D1, ATP6V0E1, ATP6V1A, ATP6V1G1, ATP6V1G2, ATP6V1H, ATP7B, ATP8B3, ATPAF2, ATPSCKMT, ATR, ATRAID, ATXN1, ATXN2,
ATXN2L, ATXN7L3B, AUP1, AURKA, AURKAIP1, AURKB, AVIL, AVPI1, AXIN2, AZI2, B3GALT1, B3GAT3, B3GNT1, B3GNT2, B3GNT3, B4GALT1, B9D1, BABAM1, BABAM2, BAG2, BAG4, BAK1, BANF1, BANP, BATF2,
BAX, BAZ2A, BAZ2B, BBIP1, BBS1, BBS10, BBS4, BBS5, BCAM, BCAS2, BCAS3, BCKDHA, BCL2L1, BCL2L11, BCL2L12, BCL2L13, BCL2L2, BCL2L2-PABPN1, BCL3, BCL6, BCL7A, BCLAF1, BCS1L, BDH1, BDNF-AS,
BECN1, BFAR, BFSP1, BHLHE40, BIRC2, BIRC5, BIRC6, BKGD, BLCAP, BLOC1S1, BLOC1S1-RDH5, BLOC1S2, BLOC1S3, BLOC1S4, BLOC1S5, BLOC1S5-TXNDC5, BLOC1S6, BLTP3A, BLTP3B, BMF, BMPR2, BMS1, BMS1P4, BNIP1, BOD1L1,
BOLA3, BOLA3-DT, BORA, BORCS7, BORCS7-ASMT, BORCS8, BORCS8-MEF2B, BPGM, BPHL, BPIFB2, BPNT1, BRCA1, BRD8, BRIP1, BRIX1, BRMS1, BRMS1L, BROX, BRWD1, BRWD1-AS1, BTAF1, BTBD19, BTD, BTF3, BTF3L4,
BTG1, BTG3, BTRC, BUB1, BUB1B, BUD23, BUD31, BYSL, BZW1, BZW2, C10orf88, C11ORF48, C11orf58, C11orf65, C11orf68, C11orf71, C11orf91, C12orf43, C12orf57, C12orf60, C14orf119, C14orf93, C16orf46, C18ORF21, C18orf32,
C18orf63, C19orf25, C19orf47, C19orf48P, C19orf53, C1D, C1GALT1, C1orf220, C20orf96, C2CD2L, C2CD3, C2CD5, C2orf42, C2orf68, C2orf69, C2orf76, C3, C3orf18, C3orf38, C4BPA, C4BPB, C4orf46, C5, C5orf15, C5orf24,
C5orf34, C5orf63, C6orf52, C6orf89, C8A, C8B, C8G, C8orf44, C8orf44-SGK3, C8orf58, C8orf82, C9orf43, C9orf72, C9orf85, CAAP1, CAB39L, CABLES1, CABLES2, CACFD1, CACTIN, CACYBP, CAGE1, CAHM, CALCOCO1, CALM2,
CALM3, CALR, CAMK2D, CAMKMT, CAND1, CANT1, CANX, CAPG, CAPN10, CAPNS1, CAPS2, CARD8, CARD8-AS1, CARF, CASC3, CASKIN2, CASP10, CASP4, CASP8AP2, CASP9, CAT, CATSPERD, CATSPERZ, CAVIN2, CBFA2T2,
CBFB, CBLB, CBLL1, CBLN3, CBR4, CBX1, CBX2, CBX3, CBX4, CBX5, CBX8, CBY3, CCAR1, CCAR2, CCDC102B, CCDC107, CCDC121, CCDC134, CCDC137, CCDC138, CCDC142, CCDC148, CCDC15, CCDC150, CCDC159,
CCDC162P, CCDC163, CCDC174, CCDC183, CCDC191, CCDC25, CCDC34, CCDC38, CCDC43, CCDC47, CCDC50, CCDC59, CCDC66, CCDC77, CCDC85B, CCDC86, CCDC88A, CCDC9, CCDC90B, CCDC97, CCL15, CCL16, CCL20, CCN2, CCNA2,
CCNC, CCND1, CCND3, CCNG1, CCNG2, CCNI, CCNK, CCNL1, CCNL2, CCNT1, CCNT2, CCNYL1, CCT3, CCT4, CCT5, CCT6A, CCT6B, CCT7, CCT8, CD164, CD2AP, CD2BP2, CD302, CD46, CD68,
CDC123, CDC14A, CDC23, CDC27, CDC37L1, CDC40, CDC42, CDC42EP1, CDC42EP4, CDC45, CDC50A, CDC5L, CDC6, CDC73, CDCA2, CDCA3, CDCA5, CDCA8, CDH24, CDIP1, CDIPT, CDK1, CDK10, CDK11A, CDK11B,
CDK12, CDK13, CDK19, CDK2AP2, CDK4, CDK5, CDK5RAP1, CDK5RAP2, CDK5RAP3, CDK6, CDK7, CDK9, CDKAL1, CDKL3, CDKN1A, CDKN2AIP, CDON, CDV3, CEBPB, CEBPZ, CELSR3, CEMP1, CENPA, CENPE, CENPH,
CENPK, CENPM, CENPN, CENPO, CENPP, CENPQ, CENPT, CENPU, CEP120, CEP162, CEP170, CEP170B, CEP250, CEP290, CEP295, CEP350, CEP43, CEP44, CEP55, CEP57, CEP57L1, CEP63, CEP78, CEP89, CEP95,
CEPT1, CERS4, CERS6, CES1, CETN3, CFAP20, CFAP210, CFAP418, CFAP61, CFAP68, CFAP97, CFDP1, CFI, CFL1, CFLAR, CGGBP1, CHAC2, CHCHD1, CHCHD2, CHCHD5, CHD1L, CHD2, CHD8, CHDH, CHEK1,
CHEK2, CHERP, CHFR, CHI3L2, CHKA, CHMP1B, CHMP3, CHMP4A, CHMP4B, CHPF, CHRAC1, CHRD, CHST13, CHST15, CHTOP, CHUK, CIAO1, CIAO2A, CIAO3, CIAPIN1, CIDECP1, CILK1, CIMAP1B, CIP2A, CIPC,
CIRBP, CIRBP-AS1, CIRSR, CISD2, CISD3, CISH, CITED2, CKAP2L, CKAP5, CKLF, CKLF-CMTM1, CKS1B, CKS2, CLASP1, CLCN2, CLCN3, CLCN6, CLCN7, CLDN12, CLEC16A, CLHC1, CLK1, CLK2, CLN3, CLNS1A,
CLP1, CLPB, CLPP, CLPTM1, CLRN2, CLTA, CLTC, CLU, CLUHP3, CLYBL, CMC1, CMC2, CMPK1, CMSS1, CMTR1, CMTR2, CNBP, CNEP1R1, CNIH1, CNKSR3, CNOT1, CNOT11, CNOT2, CNOT7, CNOT8,
CNOT9, CNP, CNPPD1, CNPY2, CNPY3, CNST, CNTD1, COA1, COA3, COA4, COA5, COA6, COASY, COBL, COBLL1, COG2, COG3, COG4, COG5, COG7, COG8, COIL, COL27A1, COMMD2, COMMD4,
COMMD6, COMMD9, COPB1, COPE, COPS2, COPS4, COPS5, COPS7A, COPS7B, COPS8, COPZ1, COQ10B, COQ3, COQ4, COQ7, COQ8A, COQ9, COX10, COX11, COX14, COX15, COX18, COX20, COX5B, COX7A2,
COX7A2L, COX7B, COX7C, COXFA4, CP, CPB2, CPE, CPEB4, CPNE1, CPPED1, CPS1, CPSF1, CPSF2, CPSF3, CPSF4L, CPSF7, CPT2, CRADD, CRBN, CRCP, CREB3, CREB3L2, CREBL2, CREBZF, CRIPT,
CRK, CRLS1, CRPPA, CRTC2, CRYGC, CRYZ, CS, CSDE1, CSE1L, CSKMT, CSNK1A1, CSNK1G3, CSNK2A1, CSTF1, CSTF2T, CSTF3, CSTPP1, CTDNEP1, CTDP1, CTDSP1, CTDSP2, CTDSPL2, CTH, CTNNA1, CTNNB1,
CTNNBIP1, CTNNBL1, CTNND1, CTNS, CTR9, CTSA, CTSO, CTU1, CUEDC1, CUL4A, CUL5, CUL7, CUL9, CUTA, CUTC, CWC15, CWC22, CWC25, CWC27, CWF19L1, CWF19L2, CX3CL1, CXADR, CXCL17, CXXC1,
CYB561A3, CYB5A, CYB5B, CYB5D1, CYB5R3, CYBA, CYCS, CYP1A1, CYP20A1, CYP27A1, CYP3A43, CYP3A5, CYP3A7, CYP4F12, CYP4F3, CYP4V2, CYP51A1, CYP7A1, CYP8B1, CYREN, CYSRT1, CYSTM1, CYTH1, DAD1, DAGLA,
DAGLB, DALRD3, DAP, DARS1, DAZAP2, DBF4B, DBI, DBNL, DBP, DBT, DCAF1, DCAF10, DCAF11, DCAF13, DCAF16, DCAF17, DCAF6, DCAF7, DCAF8, DCAKD, DCBLD2, DCDC2, DCK, DCLRE1A, DCLRE1C,
DCP1A, DCP2, DCPH1, DCTN4, DCTN5, DCTPP1, DCUN1D3, DDA1, DDAH2, DDB1, DDB2, DDI2, DDIAS, DDIT3, DDRGK1, DDX1, DDX11L2, DDX17, DDX18, DDX19A, DDX19B, DDX20, DDX21, DDX23, DDX25,
DDX27, DDX28, DDX39B, DDX41, DDX42, DDX49, DDX5, DDX50, DDX51, DDX52, DDX54, DDX55, DDX56, DDX59, DDX6, DECR1, DEMA1, DENND5B, DENR, DEPDC7, DEPP1, DERL2, DFFA, DGKA, DGUOK,
DHCR24, DHDDS, DHFR2, DHODH, DHPS, DHRS1, DHRS2, DHRS3, DHRS4, DHRS4-AS1, DHX15, DHX29, DHX33, DHX34, DHX35, DHX36, DHX38, DHX8, DHX9, DIABLO, DIAPH1, DIDO1, DIS3, DIS3L2, DISC1,
DKK1, DLAT, DLEU1, DLG2, DLG4, DLST, DLX6, DMAP1, DMTF1, DNAAF10, DNAAF19, DNAAF3, DNAI4, DNAJA1, DNAJA2, DNAJA3, DNAJB1, DNAJB11, DNAJB12, DNAJB3P, DNAJB4, DNAJB9, DNAJC10, DNAJC12, DNAJC14,
DNAJC16, DNAJC19, DNAJC2, DNAJC22, DNAJC25, DNAJC25-GNG10, DNAJC27, DNAJC27-AS1, DNAJC30, DNAJC7, DNAJC8, DNAJC9, DNAJC9-AS1, DNAL1, DNASE1, DNM1L, DNM2, DNMBP-AS1, DNMT1, DNPEP, DNTTIP2, DOCK4, DOCK7, DOHH, DOP1A,
DPAGT1, DPCD, DPF2, DPH2, DPH3, DPM1, DPP3, DPP4, DPP8, DPP9, DPY19L3, DPY19L4, DQX1, DR1, DRAM2, DRAP1, DRC4, DRC7, DRC8, DRG1, DRG2, DSN1, DSP, DSTN, DSTYK,
DTD2, DTL, DTWD1, DTYMK, DUS2, DUS3L, DUS4L, DUSP1, DUSP14, DUSP16, DUSP28, DUSP6, DUSP7, DVL2, DVL3, DXO, DYNC1I2, DYNC2I2, DYNLRB1, DYNLT1, DYNLT2, DYNLT4, DYRK1A, DZANK1, DZIP3,
E2F3, E2F6, EAF1, EAF2, EAPP, EARS2, EBAG9, EBPL, ECD, ECE2, ECH1, ECHDC1, ECHDC2, ECI1, ECSIT, EDC4, EDEM2, EEA1, EED, EEF1A1, EEF1AKMT3, EEF1B2, EEF1E1, EEF1E1-BLOC1S5, EEF1G,
EEF2, EEF2K, EEFSEC, EEIG1, EFCAB7, EFL1, EFNA1, EFTUD2, EGLN1, EGLN2, EGOT, EGR1, EHHADH, EHMT1, EIF1, EIF1AD, EIF1B, EIF2A, EIF2AK1, EIF2AK3, EIF2B1, EIF2B3, EIF2B4, EIF2B5, EIF2D,
EIF2S2, EIF2S3, EIF3A, EIF3B, EIF3D, EIF3F, EIF3H, EIF3I, EIF3L, EIF3M, EIF4A1, EIF4A2, EIF4A3, EIF4B, EIF4E, EIF4E2, EIF4EBP3, EIF4G2, EIF5, EIF5B, EIF6, EIPR1, ELF1, ELF3, ELK4,
ELL, ELL2, ELMOD2, ELMOD3, ELOC, ELOF1, ELOVL5, ELOVL6, ELP2, ELP3, ELP5, ELP6, EMC2, EMC3, EMC4, EMC9, EME1, EME2, EMG1, EML4, EML6, EMSY, ENC1, ENKUR, ENO1,
ENO1-AS1, ENOPH1, ENPP3, ENSA, ENY2, EP400P1, EPB41L2, EPB41L4A-AS1, EPB41L5, EPC1, EPDR1, EPHX2, EPM2A, EPN1, EPRS1, EPS8, EPS8L2, ERAL1, ERAP1, ERBB2, ERBB3, ERCC1, ERCC3, ERCC5, ERCC6,
ERCC6L2, ERCC6L2-AS1, ERG28, ERGIC2, ERH, ERI2, ERLEC1, ERLIN2, ERMARD, ERP29, ERP44, ERRFI1, ESCO1, ESCO2, ESF1, ESRP2, ESYT1, ETAA1, ETF1, ETFB, ETFDH, ETNK1, ETV2, ETV4, ETV5,
EVA1A, EWSR1, EXOC1, EXOC2, EXOC3L4, EXOC5, EXOC7, EXOSC1, EXOSC4, EXOSC5, EXOSC6, EXOSC8, EXOSC9, EXTL2, EZR, F10, F11, F13B, F2, F5, F7, FAAP24, FABP1, FADD, FADS1,
FAF1, FAF2, FAHD1, FAHD2A, FAM114A2, FAM117B, FAM120A, FAM120AOS, FAM133B, FAM135A, FAM149B1, FAM156A, FAM161A, FAM162A, FAM167B, FAM168A, FAM168B, FAM169A, FAM177A1, FAM184A, FAM186A, FAM204A, FAM216A, FAM227B, FAM32A,
FAM43B, FAM53C, FAM76B, FAM8A1, FANCA, FANCC, FANCD2, FANCF, FANCL, FANCM, FARS2, FARSA, FARSB, FASTK, FASTKD1, FASTKD2, FASTKD4, FASTKD5, FAU, FBF1, FBXL12, FBXL15, FBXL17, FBXL18, FBXL19,
FBXL19-AS1, FBXL20, FBXL9P, FBXO11, FBXO15, FBXO17, FBXO22, FBXO24, FBXO31, FBXO33, FBXO36, FBXO38, FBXO4, FBXO48, FBXO5, FBXO8, FBXO9, FBXW5, FBXW7, FBXW9, FCHSD2, FCSK, FDFT1, FDPS, FDXACB1,
FDXR, FEM1A, FEM1B, FEN1, FERMT1, FERMT3, FGA, FGD6, FGFR1OP2, FGFR4, FGG, FGL1, FHIT, FHOD1, FIGN, FIRRM, FIZ1, FKBP10, FKBP14, FKBP1B, FKBP2, FKBP3, FKBP7, FKBPL, FKTN,
FLAD1, FLCN, FLJ30679, FLJ37201, FLJ42351, FMC1, FMNL2, FMO5, FMR1-AS1, FN1, FNDC3B, FNDC4, FNIP1, FNTA, FNTB, FOS, FOSB, FOSL2, FOXA1, FOXA2, FOXJ3, FOXN2, FOXO3, FOXP4, FOXQ1,
FOXRED2, FRA10AC1, FRAS1, FRAT2, FRG1, FRG1BP, FRK, FRS3, FRZB, FSIP1, FST, FTCDNL1, FTL, FTO, FTSJ3, FUBP1, FUCA2, FUNDC2, FUOM, FUS, FUT2BP, FUT5, FUT6, FXN, FXR1,
FXYD1, FYB2, FZD4, FZD5, G2E3, G3BP1, G6PC1, G6PC3, GAB2, GABARAP, GABPB1, GABPB1-IT1, GADD45A, GADD45B, GALE, GALK1, GALK2, GALM, GALNS, GALT, GAMT, GANAB, GANC, GAPDH, GAR1,
GARS1, GART, GAS2L3, GAS5, GASK1B, GATA4, GATAD2B, GATB, GATC, GBE1, GBF1, GCA, GCAT, GCFC2, GCHFR, GCKR, GCN1, GDF15, GDF9, GDI2, GEMIN6, GEN1, GET3, GET4, GFER,
GFM1, GFM2, GFOD2, GFPT1, GGA1, GGA2, GGA3, GGCX, GGH, GGPS1, GHITM, GHRL, GID4, GID8, GIGYF2, GIN1, GINM1, GINS1, GINS3, GINS4, GIPC1, GIT2, GLA, GLB1, GLB1L,
GLG1, GLO1, GLOD4, GLRX, GLS, GLT8D1, GLTPD2, GLYATL1, GMCL1, GMDS, GMEB2, GMFB, GMNN, GMPPA, GMPPB, GMPR2, GNA12, GNB1L, GNB2, GNG4, GNG5, GNL3, GNPNAT1, GNPTG, GNS,
GOLGA1, GOLGA2, GOLGA3, GOLGA4, GOLGA5, GOLIM4, GOLT1B, GOPC, GORAB, GORASP2, GOSR1, GOSR2, GOT1, GOT2, GPATCH2, GPATCH3, GPATCH4, GPATCH8, GPBP1L1, GPC3, GPKOW, GPN1, GPN2, GPN3, GPR107,
GPR108, GPR119, GPR155, GPR35, GPRC5C, GPS2, GPT, GPT2, GPX1, GPX3, GPX4, GRAMD2A, GRB2, GRB7, GREB1, GRIPAP1, GRK4, GRK6, GRN, GRPEL2, GSDMD, GSE1, GSK3A, GSK3B, GSPT1,
GSR, GSS, GSTA2, GSTA4, GSTA7P, GSTCD, GSTK1, GSTO1, GSTZ1, GTF2A1, GTF2B, GTF2F2, GTF2H1, GTF2H3, GTF2H5, GTF2I, GTF3C2, GTF3C3, GTF3C5, GTF3C6, GTPBP1, GTPBP10, GTPBP2, GTPBP3, GTPBP4,
GTPBP8, GTSE1, GTSE1-DT, GUCA2A, GUCD1, GUF1, GUSB, GUSBP4, H1-0, H1-10, H1-10-AS1, H1-2, H1-4, H2AC11, H2AC13, H2AC14, H2AC15, H2AC17, H2AC20, H2AC21, H2AC4, H2AC6, H2AC7, H2AC8, H2AX,
H2AZ1, H2AZ2, H2BC11, H2BC13, H2BC14, H2BC15, H2BC17, H2BC21, H2BC3, H2BC4, H2BC5, H2BC7, H2BC8, H3-3B, H3C10, H3C2, H3C3, H3C4, H3C6, H4C11, H4C12, H4C16, H4C2, H4C3, H4C4,
H4C5, H4C8, H6PD, HAAO, HACD2, HACD3, HACL1, HADHA, HADHB, HAGH, HAL, HAPSTR1, HARS1, HARS2, HASPIN, HAT1, HAUS4, HAUS6, HAUS8, HAVCR1, HAX1, HBP1, HBS1L, HCFC1R1, HCG11,
HDAC1, HDAC2, HDAC4, HDAC5, HDAC8, HDDC2, HDGF, HDGFL2, HDLBP, HEATR1, HEATR5A, HECTD1, HECTD3, HELB, HELQ, HELZ, HEMK1, HEMK2, HEPACAM, HERC4, HERC5, HERPUD1, HERPUD2, HES1, HES7,
HEXA, HEXA-AS1, HEXIM1, HEXIM2, HGD, HIBADH, HIBCH, HIGD1A, HIGD2A, HIGD2B, HIKESHI, HILPDA, HINFP, HINT1, HINT2, HINT3, HIRA, HIRIP3, HIVEP1, HIVEP2, HJURP, HLTF, HMBOX1, HMBS, HMGA1,
HMGA2, HMGB2, HMGCL, HMGCR, HMGCS1, HMGN3, HMGN4, HMOX1, HNF1A, HNF4A, HNMT, HNRNPA1, HNRNPA1L2, HNRNPA1P10, HNRNPA2B1, HNRNPA3, HNRNPC, HNRNPD, HNRNPDL, HNRNPH1, HNRNPH2, HNRNPH3, HNRNPK, HNRNPL, HNRNPLL,
HNRNPUL2, HNRNPUL2-BSCL2, HOMEZ, HOXD1, HP, HP1BP3, HPCAL1, HPD, HPN, HPR, HPS5, HROB, HS2ST1, HSBP1L1, HSCB, HSD11B1L, HSD17B11, HSD17B2, HSD17B4, HSF2, HSF4, HSP90AB1, HSP90B1, HSPA1L, HSPA2,
HSPA4, HSPA5, HSPA8, HSPA9, HSPB1, HSPBAP1, HSPD1, HSPE1, HSPE1-MOB4, HTRA2, HUS1, HYAL2, HYAL3, HYCC2, HYPK, IARS1, IBTK, ICAM1, ICE2, ID1, ID2, IDH1, IDH3A, IDH3B, IDI1,
IER2, IER3, IER3IP1, IER5L, IFIT1, IFITM3, IFNAR1, IFNGR1, IFRD2, IFT20, IFT38, IFT46, IFT52, IFT70B, IFT80, IFTAP, IGDCC3, IGF2BP1, IGF2BP3, IGF2R, IGFBP1, IGHMBP2, IGSF1, IGSF23, IHH,
IK, IKBKG, IL13RA1, IL17F, IL17RB, IL17RE, IL27, IL4I1, IL4R, IL6ST, IL7, ILF2, ILF3, IMMT, IMP4, IMPA1, IMPDH2, INCA1, INF2, ING1, ING2, ING3, ING4, INHA, INHBE,
INKA2, INO80, INO80B, INO80B-WBP1, INO80C, INO80D, INO80E, INPP5D, INPP5K, INSIG2, INSM2, INTS1, INTS12, INTS13, INTS14, INTS2, INTS4, INTS5, INTS7, INTS9, INVS, IP6K1, IP6K2, IPO11, IPO4,
IPPK, IQCB1, IQCH, IQCN, IQGAP2, IRAK1BP1, IREB2, IRF2, IRF2BP1, IRF2BP2, IRF2BPL, IRF3, IRF5, IRF9, IRX3, ISCU, ISG20, ISOC1, ISOC2, IST1, ISY1, ISY1-RAB43, ITCH, ITFG2, ITGAE,
ITGB1BP1, ITGB3BP, ITGB5, ITIH2, ITIH3, ITPA, ITPR1, ITPR2, IWS1, JADE2, JAG1, JAK3, JARID2, JKAMP, JMJD4, JMJD6, JPT1, JPX, JUN, JUNB, JUND, KAAG1, KANSL1L, KANSL2, KANSL3,
KARS1, KAT5, KAT6A, KAT6B, KAT7, KAT8, KATNA1, KATNB1, KBTBD2, KBTBD4, KBTBD7, KCNG3, KCTD10, KCTD16, KCTD2, KCTD20, KCTD21, KCTD5, KCTD7, KCTD9, KDELR2, KDF1, KDM1A, KDM3A, KDM4A,
KDM4B, KDM4C, KDM4D, KDM5A, KDM7A, KDM8, KDSR, KEAP1, KHDC4, KHK, KHNYN, KHSRP, KIAA0319L, KIAA0586, KIAA1143, KIAA1586, KIAA2013, KICS2, KIF11, KIF15, KIF16B, KIF18A, KIF18B, KIF1C, KIF20A,
KIF20B, KIF21A, KIF22, KIF3B, KIFBP, KIFC3, KIZ, KLB, KLC4, KLF10, KLF16, KLF6, KLF9, KLHDC10, KLHDC3, KLHDC4, KLHL12, KLHL20, KLHL21, KLHL27, KLHL28, KLHL5, KLKB1, KLLN, KMT2D,
KMT2E, KMT5A, KNG1, KNL1, KNTC1, KPNA2, KPNA5, KPNA6, KPNA7, KPNB1, KPTN, KRABD5, KRCC1, KRIT1, KRR1, KRT10-AS1, KRT18, KRT8, KRTAP3-1, KRTAP5-7, KRTCAP2, KXD1, KYAT1, KYAT3, KYNU,
L3HYPDH, LACTB2, LAMA5, LAMB2, LAMP1, LAMTOR1, LAMTOR2, LAMTOR3, LAMTOR5, LANCL1, LANCL2, LAP3, LAPTM4A, LARP4, LARP7, LARS1, LAS1L, LASP1, LATS1, LBX2, LCA5, LCAT, LCK, LCMT1, LDAH,
LDHA, LDHD, LDLR, LDLRAD1, LEAP2, LEMD3, LENG9, LEO1, LFNG, LGALS3BP, LGALS8, LGALS8-AS1, LGI4, LGR5, LIAS, LIG4, LIME1, LIMK2, LIMS1, LIN28B, LIN37, LIN52, LIN54, LIN7A, LIN7C,
LINC00112, LINC00189, LINC00222, LINC00239, LINC00242, LINC00261, LINC00273, LINC00313, LINC00479, LINC00525, LINC00574, LINC00612, LINC00862, LINC01465, LINC01547, LINC03040, LIPT1, LLPH, LMAN2, LMBRD2, LMF2, LMNB1, LMNTD2, LNP1, LNPEP,
LNPK, LOC100128361, LOC100128398, LOC100129046, LOC100129361, LOC100129518, LOC100130451, LOC100130691, LOC100130987, LOC100131496, LOC100131564, LOC100131691, LOC100132215, LOC100132356, LOC100133315, LOC100268168, LOC100286922, LOC100287944, LOC100288846, LOC100289230, LOC100289361, LOC100289495, LOC100289511, LOC100379224, LOC100499194,
LOC100505782, LOC100506083, LOC100506368, LOC100506713, LOC100506746, LOC100506804, LOC100506844, LOC100507053, LOC100507217, LOC100507250, LOC100507373, LOC100507557, LOC100507564, LOC100630918, LOC113230, LOC143666, LOC145837, LOC148413, LOC150776, LOC256880, LOC283922, LOC286059, LOC286359, LOC339803, LOC389247,
LOC391322, LOC400548, LOC440600, LOC643770, LOC644656, LOC645513, LOC648987, LOC652276, LOC654342, LOC728175, LOC728730, LOC730101, LOC81691, LOC93622, LONP1, LONP2, LONRF3, LPIN2, LPXN, LRBA, LRCH4, LRG1, LRIF1, LRIG1, LRP1,
LRP10, LRP2BP, LRP4, LRP6, LRPPRC, LRR1, LRRC1, LRRC40, LRRC41, LRRC46, LRRC59, LRRC61, LRRC75B, LRRC8A, LRSAM1, LRTOMT, LSG1, LSM1, LSM3, LSM4, LSM7, LSR, LTA4H, LTAP1, LTN1,
LTO1, LTV1, LUC7L, LUC7L2, LUC7L3, LURAP1L, LYRM1, LYRM2, LYRM4, LYSMD1, LYZ, LZIC, LZTR1, LZTS2, M6PR, MAD2L1, MAD2L1BP, MADD, MAFG, MAFG-AS1, MAGI1, MAGI2, MAGI2-AS3, MAGOH, MAGOHB,
MAIP1, MAK16, MAL2, MALAT1, MALSU1, MAML1, MAMSTR, MAN1A1, MAN2A1, MAN2C1, MANBAL, MANSC1, MAOB, MAP1LC3B, MAP2K6, MAP3K11, MAP3K12, MAP3K13, MAP3K3, MAP3K7, MAP4K3, MAPK13, MAPK14, MAPK1IP1L, MAPK3,
MAPK7, MAPKAPK3, MAPKAPK5, MAPKAPK5-AS1, MARCHF7, MARCHF8, MARCKS, MARF1, MARS1, MASP1, MASTL, MAT1A, MAT2A, MATCAP1, MATCAP2, MATN3, MAVS, MAZ, MBD5, MBIP, MBL2, MBLAC1, MBLAC2, MBNL2, MBNL3,
MBOAT4, MBTD1, MBTPS1, MBTPS2, MC1R, MCCC1, MCEE, MCL1, MCM3, MCM4, MCM7, MCM8, MCOLN1, MCRIP1, MCRS1, MCTS2, MDC1, MDH1, MDH1B, MDH2, MDM2, MDM4, MDN1, MDP1, MEA1,
MED1, MED11, MED13, MED15, MED16, MED17, MED18, MED19, MED20, MED23, MED24, MED28, MED29, MED30, MED4, MEIG1, MEIS1, MEMO1, MEP1A, MEPCE, MEST, METAP1, METAP1D, METAP2, METTL1,
METTL15, METTL17, METTL18, METTL21A, METTL23, METTL25, METTL26, METTL2A, METTL2B, METTL3, METTL4, METTL6, METTL8, METTL9, MEX3C, MFAP1, MFAP3, MFN2, MFSD1, MFSD11, MGAT1, MGAT2, MGAT4A, MGC72080, MGME1,
MGRN1, MGST2, MIA2, MICOS10, MICOS10-NBL1, MICOS13, MID1IP1, MIDEAS, MIDN, MIEN1, MIER1, MIF, MINDY2, MINDY3, MINPP1, MIPOL1, MIR1185-1, MIR1224, MIR1292, MIR138-2, MIR143, MIR145, MIR146B, MIR153-1, MIR1538,
MIR1539, MIR181A2HG, MIR1908, MIR191, MIR1915, MIR1915HG, MIR21, MIR22, MIR22HG, MIR2392, MIR26B, MIR2861, MIR300, MIR30B, MIR30C1, MIR3124, MIR3131, MIR3142, MIR3148, MIR3153, MIR3175, MIR3178, MIR3184, MIR3189, MIR3190,
MIR3191, MIR3193, MIR320A, MIR33B, MIR3610, MIR3622A, MIR3622B, MIR3648-1, MIR3651, MIR3652, MIR3655, MIR3656, MIR3661, MIR3678, MIR3682, MIR3687-1, MIR375, MIR376A1, MIR376A2, MIR376B, MIR376C, MIR3926-1, MIR3926-2, MIR3928, MIR3960,
MIR423, MIR425, MIR4258, MIR4309, MIR4313, MIR4317, MIR4426, MIR4429, MIR4434, MIR4437, MIR4453, MIR4453HG, MIR4470, MIR4471, MIR4505, MIR4519, MIR4521, MIR4522, MIR4523, MIR4530, MIR4638, MIR4647, MIR4651, MIR4678, MIR4707,
MIR4715, MIR4727, MIR4729, MIR4734, MIR4738, MIR4754, MIR4756, MIR4757, MIR4761, MIR4784, MIR4792, MIR484, MIR548H2, MIR549A, MIR554, MIR611, MIR618, MIR629, MIR632, MIR636, MIR638, MIR654, MIR659, MIR663A, MIR663B,
MIR7-3, MIR7-3HG, MIR760, MIR933, MIRLET7I, MIS12, MIS18BP1, MITD1, MIX23, MKKS, MKRN2, MLEC, MLLT10, MLLT6, MLST8, MLX, MLXIPL, MMAB, MMACHC, MMADHC, MMD, MMP11, MMP15, MMS22L, MMUT,
MNAT1, MNT, MNX1, MOB1A, MOB4, MOCS3, MOGAT1, MOGAT3, MON1A, MON1B, MORC2, MOV10, MPC1, MPC2, MPDU1, MPHOSPH10, MPLKIP, MPND, MPV17, MPV17L2, MPZL3, MRFAP1, MRFAP1L1, MRGBP, MRGPRX3,
MRM3, MROH8, MRPL1, MRPL10, MRPL11, MRPL12, MRPL13, MRPL15, MRPL16, MRPL17, MRPL18, MRPL19, MRPL2, MRPL20, MRPL21, MRPL22, MRPL23-AS1, MRPL24, MRPL27, MRPL3, MRPL30, MRPL33, MRPL34, MRPL35, MRPL38
